SIPA1 (Homo sapiens): relations recorded in curated interaction databases

SIPA1 interacts with ACTB (IntAct/BioGRID) [PMID 26496610]; ANLN (IntAct/BioGRID) [PMID 26496610]; AQP2 (BIND) [PMID 16142231]; ATG16L1 (BioGRID) [PMID 30196744]; BCAR1 (IntAct) [PMID 28007913]; BRD4 (BioGRID) [PMID 15456879]; CAPZA2 (IntAct/BioGRID) [PMID 26496610]; CDKN1A (IntAct/BioGRID) [PMID 21988832]; CHMP4C (BioGRID) [PMID 31586073]; COP1 (HPRD) [PMID 11461903]; DBN1 (IntAct/BioGRID) [PMID 26496610]; DVL1 (BioGRID) [PMID 21988832]; ESR1 (IntAct/BioGRID) [PMID 34591612]; FMNL1 (BioGRID) [PMID 23182705]; FN1 (IntAct/BioGRID) [PMID 19738201]; IQGAP1 (IntAct/BioGRID) [PMID 26496610]; KIF20A (BioGRID) [PMID 31586073]; LIMA1 (IntAct/BioGRID) [PMID 26496610]; LOXL2 (BioGRID) [PMID 31409639]; LZTS2 (BioGRID) [PMID 33961781]; MYH9 (IntAct/BioGRID) [PMID 26496610]; MYO19 (IntAct/BioGRID) [PMID 26496610]; MYO1C (IntAct/BioGRID) [PMID 26496610]; PPP1CB (IntAct/BioGRID) [PMID 26496610]; RAC1 (BioGRID) [PMID 31871319].
SIPA1 interacts with RHOA (BioGRID) [PMID 31871319]; RIGI (BioGRID) [PMID 32513696]; SHANK3 (IntAct/BioGRID) [PMID 21653829]; SIPA1L2 (BioGRID) [PMID 33961781]; SIPA1L3 (BioGRID) [PMID 33961781]; TAF1 (BioGRID) [PMID 31753913]; TRIM25 (BioGRID) [PMID 29117863]; YWHAB (IntAct/BioGRID) [PMID 28514442, 33961781]; YWHAG (IntAct/BioGRID) [PMID 28514442, 33961781]; YWHAH (IntAct/BioGRID) [PMID 28514442, 33961781]; YWHAQ (IntAct/BioGRID) [PMID 28514442, 33961781]; YWHAZ (IntAct/BioGRID) [PMID 28514442, 33961781].